Organism: Rattus norvegicus
Source: Gene Ontology annotations
Aspect: biological process
Evidence codes: IEA electronic annotation; ISO sequence orthology

Genes annotated directly (1):
- Parp9 (poly (ADP-ribose) polymerase family, member 9): involved in, IEA; ISO

Further genes annotated to more specific terms (12):
Arg1, Cdc37, Dnaja3, Hpx, Irgm, Med1, Nlrc5, Otop1, Parp14, Pparg, Ptpn2, Txk

GO term: regulation of response to type II interferon
Any process that modulates the rate, frequency or extent of a response to type II interferon (interferon-gamma). Response to interferon gamma is a change in state or activity of a cell or an organism (in terms of movement, secretion, enzyme production, gene expression, etc.) as a result of an interferon-gamma stimulus.
Identifier: GO:0060330
Synonyms: regulation of response to immune interferon; regulation of response to type II IFN
Parent terms: is a regulation of innate immune response; is a regulation of response to cytokine stimulus
Regulates: regulates response to type II interferon
Child terms with annotated genes: negative regulation of response to type II interferon (6); positive regulation of response to type II interferon (6); regulation of type II interferon-mediated signaling pathway (13)
